# positive regulation of phosphorylation

Organism: Rattus norvegicus
Source: Gene Ontology annotations
Aspect: biological process
Evidence codes: IDA direct assay; IEA electronic annotation; IMP mutant phenotype; ISO sequence orthology; ISS sequence or structural similarity

Any process that activates or increases the frequency, rate or extent of addition of phosphate groups to a molecule.

Genes annotated directly (10):
- Areg (amphiregulin): involved in, IDA PMID:15509566
- Dscam (DS cell adhesion molecule): involved in, ISS; ISO
- Ereg (epiregulin): involved in, ISS; IEA; ISO
- Gck (glucokinase): involved in, IDA PMID:17553851
- Grb10 (growth factor receptor bound protein 10): involved in, IDA PMID:11223174
- Grk1 (G protein-coupled receptor kinase 1): acts upstream of or within, ISO
- Insr (insulin receptor): involved in, IDA PMID:12435589
- Irs1 (insulin receptor substrate 1): involved in, IDA PMID:12435589
- Lyn (LYN proto-oncogene, Src family tyrosine kinase): involved in, IMP PMID:16177098
- Prkcz (protein kinase C, zeta): involved in, IMP PMID:16113073

Genes annotated directly: involved in, IEA; ISO (7):
Kctd20 Fzd7 Thbs1 Ripk1 Nrp1 Glmn Dhx34

Genes annotated directly: involved in, ISO (6):
Ang Egf Egfr Mif Sdcbp Wee2

Further genes annotated to more specific terms (57):
- Adcy8 (adenylate cyclase 8)
- Adcyap1 (adenylate cyclase activating polypeptide 1)
- Akap13 (A-kinase anchoring protein 13)
- Als2 (alsin Rho guanine nucleotide exchange factor ALS2)
- Arl2bp (ARF like GTPase 2 binding protein)
- Arrb1 (arrestin, beta 1)
- Atg14 (autophagy related 14)
- Bdnf (brain-derived neurotrophic factor)
- C1qtnf9 (C1q and TNF related 9)
- C3 (complement C3)
- Cacul1 (CDK2-associated, cullin domain 1)
- Ceacam1 (CEA cell adhesion molecule 1)
- Cib1 (calcium and integrin binding 1)
- Crebl2 (cAMP responsive element binding protein-like 2)
- Csf1r (colony stimulating factor 1 receptor)
- Dstyk (dual serine/threonine and tyrosine protein kinase)
- Erbb4 (erb-b2 receptor tyrosine kinase 4)
- Fgd4 (FYVE, RhoGEF and PH domain containing 4)
- Fgf1 (fibroblast growth factor 1)
- Fndc1 (fibronectin type III domain containing 1)
- Gas6 (growth arrest specific 6)
- Hdac3 (histone deacetylase 3)
- Hes1 (hes family bHLH transcription factor 1)
- Hmga2 (high mobility group AT-hook 2)
- Il34 (interleukin 34)
- Jak2 (Janus kinase 2)
- Jtb (jumping translocation breakpoint)
- Kdr (kinase insert domain receptor)
- Lep (leptin)
- Mad2l2 (mitotic arrest deficient 2 like 2)
- Map3k7 (mitogen activated protein kinase kinase kinase 7)
- Mt3 (metallothionein 3)
- Ngf (nerve growth factor)
- Niban1 (niban apoptosis regulator 1)
- Nrg1 (neuregulin 1)
- Pdcd10 (programmed cell death 10)
- Pdgfb (platelet derived growth factor subunit B)
- Pdgfrb (platelet derived growth factor receptor beta)
- Ppia (peptidylprolyl isomerase A)
- Ppial4d (peptidylprolyl isomerase A (cyclophilin A)-like 4D)
- Psmd10 (proteasome 26S subunit, non-ATPase 10)
- Ptk2b (protein tyrosine kinase 2 beta)
- Rac1 (Rac family small GTPase 1)
- Rack1 (receptor for activated C kinase 1)
- Ralbp1 (ralA binding protein 1)
- Rap1a (RAP1A, member of RAS oncogene family)
- Rapgef2 (Rap guanine nucleotide exchange factor 2)
- Reln (reelin)
- Rhoa (ras homolog family member A)
- Spdya (speedy/RINGO cell cycle regulator family member A)
- Srcin1 (SRC kinase signaling inhibitor 1)
- Stk11 (serine/threonine kinase 11)
- Strada (STE20 related adaptor alpha)
- Tab2 (TGF-beta activated kinase 1/MAP3K7 binding protein 2)
- Thpol1 (thrombopoietin like 1)
- Thy1 (Thy-1 cell surface antigen)
- Vegfa (vascular endothelial growth factor A)

Identifier: GO:0042327
Synonyms: up regulation of phosphorylation; up-regulation of phosphorylation; upregulation of phosphorylation
Parent terms: is a regulation of phosphorylation; is a positive regulation of phosphate metabolic process
Regulates: positively regulates phosphorylation
Child terms with annotated genes: positive regulation of protein phosphorylation (57); positive regulation of kinase activity (36)
